PMC9538974-JCB 202111137 TableS3.xlsx-AD16 EX527 Down Genes GO BP-Unnamed 44
Homo sapiens, Enrichr library Rummagene signatures

Study: PMC9538974
Set type: gene sets mined from supplementary tables of open-access papers
Resource: https://rummagene.com/

Labelled down (19):
- CRISPLD2 (cysteine rich secretory protein LCCL domain containing 2)
- COL11A1 (collagen type XI alpha 1 chain)
- RECK (reversion inducing cysteine rich protein with kazal motifs)
- GJA1 (gap junction protein alpha 1)
- VIT (vitrin)
- ADAM12 (ADAM metallopeptidase domain 12)
- PDCD4 (programmed cell death 4)
- AEBP1 (AE binding protein 1)
- ALDH1A3 (aldehyde dehydrogenase 1 family member A3)
- AGT (angiotensinogen)
- FERMT1 (FERM domain containing kindlin 1)
- SMOC2 (SPARC related modular calcium binding 2)
- PDE3B (phosphodiesterase 3B)
- SORBS1 (sorbin and SH3 domain containing 1)
- LIAS (lipoic acid synthetase)
- DDX5 (DEAD-box helicase 5)
- ITGA9 (integrin subunit alpha 9)
- PGM1 (phosphoglucomutase 1)
- ITGA6 (integrin subunit alpha 6)
